microRNA set: lateral motor column neuron migration (GO:0097477)
Species: Mus musculus
Database: miEAA, GO Annotations indirect mature

microRNAs (6):
- mmu-miR-149-5p
- mmu-miR-200c-3p
- mmu-miR-26a-5p
- mmu-miR-30e-5p
- mmu-miR-425-5p
- mmu-miR-758-3p
